Organism: Homo sapiens
Source: Human Phenotype Ontology gene annotations

Genes with this phenotype in their diseases (1):
- NF1 (neurofibromin 1): neurofibromatosis type 1 (OMIM:162200, 10/300)

Phenotype: Tibial pseudarthrosis
Pseudarthrosis, or "false joint" of the tibia is the result of a developmental failure in the tibia progressing to spontaneous fracture and subsequent fibrous nonunion. The fracture is rarely present at birth but commonly develops during the first 18 months of life.
Identifier: HP:0009736
Synonyms: Tibial pseudoarthrosis
Parent terms: is a Abnormal tibia morphology; is a Pseudoarthrosis
